Organism: Gallus gallus
Source: Gene Ontology annotations
Aspect: cellular component
Evidence codes: IEA electronic annotation

Genes annotated directly (1):
- CRY2 (cryptochrome circadian regulator 2): part of, IEA

GO term: Cry-Per complex
Nuclear transcriptional repressor complex that is capable of negatively regulating CLOCK-BMAL-dependent transactivation of genes in a delayed negative feedback manner which generates circadian rhythms.
Identifier: GO:1990512
Parent terms: is a transcription repressor complex; is a nuclear protein-containing complex
